Organism: Mus musculus
Source: miEAA, GO Annotations indirect mature

microRNAs (4):
- mmu-miR-15a-5p
- mmu-miR-204-5p
- mmu-miR-24-3p
- mmu-miR-34b-5p

microRNA set: pons maturation (GO:0021586)
